microRNA set: Wilms tumor
Species: Homo sapiens
Database: miEAA, MNDR precursor

microRNAs (1):
- hsa-mir-208b
